# MAPK13

Organism: Homo sapiens
Source: Harmonizome dataset Hub Proteins Protein-Protein Interactions
Set type: hub protein
Association: protein-hub protein associations from aggregated protein-protein interaction data
Measurement: association by data aggregation

mitogen-activated protein kinase 13. This gene encodes a member of the mitogen-activated protein (MAP) kinase family. MAP kinases act as an integration point for multiple biochemical signals, and are involved in a wide variety of cellular processes such as proliferation, differentiation, transcription regulation and development. The encoded protein is a p38 MAP kinase and is activated by proinflammatory cytokines and cellular stress. Substrates of the encoded protein include the transcription factor ATF2 and the microtubule dynamics regulator stathmin. Alternatively spliced transcript variants have been observed for this gene. [provided by RefSeq, Jul 2012] (NCBI Entrez Gene Database, 5603)

Genes (137):
- AHCY (adenosylhomocysteinase)
- AKIP1 (A-kinase interacting protein 1)
- ALDOA (aldolase, fructose-bisphosphate A)
- ANKLE2 (ankyrin repeat and LEM domain containing 2)
- ARF3 (ARF GTPase 3)
- ATF2 (activating transcription factor 2)
- ATP5F1A (ATP synthase F1 subunit alpha)
- BRWD1 (bromodomain and WD repeat domain containing 1)
- CACNA1E (calcium voltage-gated channel subunit alpha1 E)
- CACYBP (calcyclin binding protein)
- CAMK2G (calcium/calmodulin dependent protein kinase II gamma)
- CANX (calnexin)
- CBR1 (carbonyl reductase 1)
- CCDC88B (coiled-coil and HOOK domain protein 88B)
- CCND3 (cyclin D3)
- CCT2 (chaperonin containing TCP1 subunit 2)
- CCT3 (chaperonin containing TCP1 subunit 3)
- CCT4 (chaperonin containing TCP1 subunit 4)
- CCT5 (chaperonin containing TCP1 subunit 5)
- CCT6A (chaperonin containing TCP1 subunit 6A)
- CCT8 (chaperonin containing TCP1 subunit 8)
- CDC25B (cell division cycle 25B)
- CDC42 (cell division cycle 42)
- CKB (creatine kinase B)
- CLTC (clathrin heavy chain)
- DDIT3 (DNA damage inducible transcript 3)
- DDX1 (DEAD-box helicase 1)
- DDX3X (DEAD-box helicase 3 X-linked)
- DHX9 (DExH-box helicase 9)
- DUSP1 (dual specificity phosphatase 1)
- DUSP10 (dual specificity phosphatase 10)
- DUSP14 (dual specificity phosphatase 14)
- DUSP16 (dual specificity phosphatase 16)
- DUSP2 (dual specificity phosphatase 2)
- DUSP3 (dual specificity phosphatase 3)
- DUSP4 (dual specificity phosphatase 4)
- DUSP5 (dual specificity phosphatase 5)
- DUSP6 (dual specificity phosphatase 6)
- DUSP7 (dual specificity phosphatase 7)
- DUSP8 (dual specificity phosphatase 8)
- DUSP9 (dual specificity phosphatase 9)
- EEF1A1 (eukaryotic translation elongation factor 1 alpha 1)
- EEF1B2 (eukaryotic translation elongation factor 1 beta 2)
- EEF1D (eukaryotic translation elongation factor 1 delta)
- EEF2 (eukaryotic translation elongation factor 2)
- EEF2K (eukaryotic elongation factor 2 kinase)
- EIF4A1 (eukaryotic translation initiation factor 4A1)
- EIF5B (eukaryotic translation initiation factor 5B)
- ELK1 (ETS transcription factor ELK1)
- ELK4 (ETS transcription factor ELK4)
- ENO1 (enolase 1)
- EPRS1 (glutamyl-prolyl-tRNA synthetase 1)
- FASN (fatty acid synthase)
- FGF12 (fibroblast growth factor 12)
- FUS (FUS DNA/RNA binding protein)
- G3BP1 (G3BP stress granule assembly factor 1)
- GANAB (glucosidase II alpha subunit)
- GAPDH (glyceraldehyde-3-phosphate dehydrogenase)
- GDI2 (GDP dissociation inhibitor 2)
- GFM1 (G elongation factor mitochondrial 1)
- H1-2 (H1.2 linker histone, cluster member)
- H1-4 (H1.4 linker histone, cluster member)
- HNRNPA1 (heterogeneous nuclear ribonucleoprotein A1)
- HNRNPK (heterogeneous nuclear ribonucleoprotein K)
- HSP90B1 (heat shock protein 90 beta family member 1)
- HSPA5 (heat shock protein family A (Hsp70) member 5)
- IGF2BP2 (insulin like growth factor 2 mRNA binding protein 2)
- ILF3 (interleukin enhancer binding factor 3)
- IQGAP1 (IQ motif containing GTPase activating protein 1)
- LDHA (lactate dehydrogenase A)
- LDHB (lactate dehydrogenase B)
- MAP2K3 (mitogen-activated protein kinase kinase 3)
- MAP2K6 (mitogen-activated protein kinase kinase 6)
- MAP3K4 (mitogen-activated protein kinase kinase kinase 4)
- MAPK8IP2 (mitogen-activated protein kinase 8 interacting protein 2)
- MAPKAPK2 (MAPK activated protein kinase 2)
- MAPKAPK3 (MAPK activated protein kinase 3)
- MAPKAPK5 (MAPK activated protein kinase 5)
- MAPT (microtubule associated protein tau)
- MARCKS (myristoylated alanine rich protein kinase C substrate)
- MAX (MYC associated transcriptional regulator X)
- MBP (myelin basic protein)
- MDH2 (malate dehydrogenase 2)
- MEF2C (myocyte enhancer factor 2C)
- NAP1L4 (nucleosome assembly protein 1 like 4)
- NASP (nuclear autoantigenic sperm protein)
- NEFH (neurofilament heavy chain)
- NEFL (neurofilament light chain)
- NEFM (neurofilament medium chain)
- NONO (non-POU domain containing octamer binding)
- NUCLEOLIN (nucleolin multifunctional protein)
- NUDC (nuclear distribution C, dynein complex regulator)
- PABPC1 (poly(A) binding protein cytoplasmic 1)
- PAICS (phosphoribosylaminoimidazole carboxylase and phosphoribosylaminoimidazolesuccinocarboxamide synthase)
- PARP1 (poly(ADP-ribose) polymerase 1)
- PDIA3 (protein disulfide isomerase family A member 3)
- PDIA6 (protein disulfide isomerase family A member 6)
- PFN1 (profilin 1)
- PGAM1 (phosphoglycerate mutase 1)
- PGK1 (phosphoglycerate kinase 1)
- PHGDH (phosphoglycerate dehydrogenase)
- PKD1 (polycystin 1, transient receptor potential channel interacting)
- PKM (pyruvate kinase M1/2)
- PLS3 (plastin 3)
- PPA1 (inorganic pyrophosphatase 1)
- PPP6R2 (protein phosphatase 6 regulatory subunit 2)
- PRDX6 (peroxiredoxin 6)
- PRKD1 (protein kinase D1)
- PTPN5 (protein tyrosine phosphatase non-receptor type 5)
- PTPN7 (protein tyrosine phosphatase non-receptor type 7)
- PTPRR (protein tyrosine phosphatase receptor type R)
- RAN (RAN, member RAS oncogene family)
- RPLP2 (ribosomal protein lateral stalk subunit P2)
- RPS14 (ribosomal protein S14)
- RPS3 (ribosomal protein S3)
- RPS6KA4 (ribosomal protein S6 kinase A4)
- RPS6KA5 (ribosomal protein S6 kinase A5)
- SERBP1 (SERPINE1 mRNA binding protein 1)
- SFPQ (splicing factor proline and glutamine rich)
- SFSWAP (splicing factor SWAP)
- SMAD4 (SMAD family member 4)
- STIP1 (stress induced phosphoprotein 1)
- STMN1 (stathmin 1)
- TAF15 (TATA-box binding protein associated factor 15)
- TAGLN2 (transgelin 2)
- TFG (trafficking from ER to golgi regulator)
- TMPO (thymopoietin)
- TP53 (tumor protein p53)
- U2SURP (U2 snRNP associated SURP domain containing)
- UBA1 (ubiquitin like modifier activating enzyme 1)
- UTP20 (UTP20 small subunit processome component)
- XRCC6 (X-ray repair cross complementing 6)
- YBX1 (Y-box binding protein 1)
- YWHAB (tyrosine 3-monooxygenase/tryptophan 5-monooxygenase activation protein beta)
- YWHAZ (tyrosine 3-monooxygenase/tryptophan 5-monooxygenase activation protein zeta)
- ZAP70 (zeta chain of T cell receptor associated protein kinase 70)
- ZBTB21 (zinc finger and BTB domain containing 21)

Link: http://www.ncbi.nlm.nih.gov/gene/5603
